# mmu-miR-883b-5p

Organism: Mus musculus
Source: DIANA-TarBase v9

Targets supported by HITS-CLIP (1):
H2bc18
